Organism: Homo sapiens
Source: Enrichr library Virus-Host PPI P-HIPSTer 2020
Set type: human proteins that interact, or are predicted to interact, with a virus or viral protein
Resource: http://phipster.org/

Genes (52):
- ABL1 (ABL proto-oncogene 1, non-receptor tyrosine kinase)
- AR (androgen receptor)
- ARRB2 (arrestin beta 2)
- ATM (ATM serine/threonine kinase)
- BAG3 (BAG cochaperone 3)
- BRCA1 (BRCA1 DNA repair associated)
- CALR (calreticulin)
- CBX5 (chromobox 5)
- CD8A (CD8 subunit alpha)
- CDK2 (cyclin dependent kinase 2)
- CSNK2A1 (casein kinase 2 alpha 1)
- CTNNB1 (catenin beta 1)
- CUL3 (cullin 3)
- EGFR (epidermal growth factor receptor)
- ELAVL1 (ELAV like RNA binding protein 1)
- EP300 (EP300 lysine acetyltransferase)
- ESR1 (estrogen receptor 1)
- EZR (ezrin)
- FN1 (fibronectin 1)
- GRB2 (growth factor receptor bound protein 2)
- GSK3B (glycogen synthase kinase 3 beta)
- HSP90AA1 (heat shock protein 90 alpha family class A member 1)
- HSP90AB1 (heat shock protein 90 alpha family class B member 1)
- ITGA4 (integrin subunit alpha 4)
- LILRB1 (leukocyte immunoglobulin like receptor B1)
- MSN (moesin)
- NPM1 (nucleophosmin 1)
- RAD23B (RAD23 nucleotide excision repair protein B)
- RB1 (RB transcriptional corepressor 1)
- RBL1 (RB transcriptional corepressor like 1)
- RBL2 (RB transcriptional corepressor like 2)
- SFN (stratifin)
- SQSTM1 (sequestosome 1)
- SRC (SRC proto-oncogene, non-receptor tyrosine kinase)
- STAT1 (signal transducer and activator of transcription 1)
- STAT3 (signal transducer and activator of transcription 3)
- SUMO2 (small ubiquitin like modifier 2)
- TAP2 (transporter 2, ATP binding cassette subfamily B member)
- TCF3 (transcription factor 3)
- TP53 (tumor protein p53)
- TRAF2 (TNF receptor associated factor 2)
- TRIB3 (tribbles pseudokinase 3)
- TRIM28 (tripartite motif containing 28)
- VARS1 (valyl-tRNA synthetase 1)
- VCAM1 (vascular cell adhesion molecule 1)
- VCP (valosin containing protein)
- YWHAB (tyrosine 3-monooxygenase/tryptophan 5-monooxygenase activation protein beta)
- YWHAE (tyrosine 3-monooxygenase/tryptophan 5-monooxygenase activation protein epsilon)
- YWHAG (tyrosine 3-monooxygenase/tryptophan 5-monooxygenase activation protein gamma)
- YWHAH (tyrosine 3-monooxygenase/tryptophan 5-monooxygenase activation protein eta)
- YWHAQ (tyrosine 3-monooxygenase/tryptophan 5-monooxygenase activation protein theta)
- YWHAZ (tyrosine 3-monooxygenase/tryptophan 5-monooxygenase activation protein zeta)

Gene list: Norovirus Hu/GIV.1/CCDC GR1113-59/CHN/2011 full_polyprotein 1..1687
